# normal protein-protein interaction (part 1 of 2)

Organism: Schizosaccharomyces pombe
Source: PomBase single-locus phenotype annotations

A molecular function phenotype in which the binding of one protein to another is normal (i.e. indistinguishable from wild type). The relevant proteins may include the one encoded by the mutated gene, or may both be encoded by different genes.

Genes whose perturbation gives this phenotype (232):
- alp14: alp14-delta696 (partial_amino_acid_deletion, Not assayed or wild type, reporter gene assay) PMID:14742702
- alp7: alp7-4A (amino_acid_mutation, Not assayed or wild type, Western blot assay) PMID:23770679; alp7-delta369-429 (partial_amino_acid_deletion, Not assayed or wild type, Other) PMID:25472718; alp7-C(219-474) (partial_amino_acid_deletion, Not assayed or wild type, reporter gene assay) PMID:14742702
- ams2: ams2-MZF (amino_acid_mutation, Not assayed or wild type, Chromatin immunoprecipitation experiment) PMID:27901072
- apl2: apl2delta (deletion, Co-immunoprecipitation experiment) PMID:19624755
- apl4: apl4delta (deletion, Co-immunoprecipitation experiment) PMID:19624755
- apm1: apm1delta (deletion, Co-immunoprecipitation experiment) PMID:19624755
- asc1: asc1delta (deletion, Co-immunoprecipitation experiment) PMID:31285271
- ase1: ase1-1-639 (partial_amino_acid_deletion, Not assayed or wild type, Epitope-tagged protein immunolocalization experiment data) PMID:19686686; ase1-416-639 (partial_amino_acid_deletion, Not assayed or wild type, Epitope-tagged protein immunolocalization experiment data) PMID:19686686; ase1-416-731 (partial_amino_acid_deletion, Not assayed or wild type, Epitope-tagged protein immunolocalization experiment data) PMID:19686686; 1 more
- atf1: atf1-10A/I (amino_acid_mutation, Not assayed or wild type, Western blot assay) PMID:38289024
- atg1: atg1(593-830) (partial_amino_acid_deletion, Not assayed or wild type, Other) PMID:32909946
- atg11: atg11(522-552) (partial_amino_acid_deletion, Not assayed or wild type, Other) PMID:32909946; atg11(522-544) (partial_amino_acid_deletion, Not assayed or wild type, Other) PMID:32909946; atg11(546-583) (partial_amino_acid_deletion, Not assayed or wild type, Other) PMID:32909946; 3 more
- atg38 (protein Atg38): atg38(73-212) (partial_amino_acid_deletion, Not assayed or wild type, reporter gene assay) PMID:31941401; atg38(1-212) (partial_amino_acid_deletion, Not assayed or wild type, reporter gene assay) PMID:31941401
- atg43: atg43-deltaN164(C80) (partial_amino_acid_deletion, Not assayed or wild type, Western blot assay) PMID:33138913; atg43-1-40 (partial_amino_acid_deletion, Not assayed or wild type, Western blot assay) PMID:33138913; atg43-1-184 (partial_amino_acid_deletion, Not assayed or wild type, Western blot assay) PMID:33138913
- bag101: bag101-UBL (partial_amino_acid_deletion, Not assayed or wild type, Western blot assay) PMID:27966061; bag101-BAG (partial_amino_acid_deletion, Not assayed or wild type, Western blot assay) PMID:27966061
- bag102: bag102-BAG (partial_amino_acid_deletion, Not assayed or wild type, Western blot assay) PMID:27966061; bag102-UBL (partial_amino_acid_deletion, Not assayed or wild type, Western blot assay) PMID:27966061
- bdf1: bdf1(524-554) (partial_amino_acid_deletion, Not assayed or wild type, Other) PMID:39485795; bdf1(372-554) (partial_amino_acid_deletion, Not assayed or wild type, Other) PMID:39485795
- bit61: bit61delta (deletion, Co-immunoprecipitation experiment) PMID:28264193
- blt1: blt1delta (deletion, Co-immunoprecipitation experiment) PMID:23349808
- bqt4 (integral nuclear inner membrane protein Bqt4): bqt4delta (deletion, Western blot assay) PMID:36799444; bqt4-3E-A (amino_acid_mutation, Not assayed or wild type, Other) PMID:30503780; bqt4-2-140 (partial_amino_acid_deletion, Not assayed or wild type, Co-immunoprecipitation experiment) PMID:30503780; 1 more
- brc1 (BRCT domain protein Brc1): brc1-T643A (amino_acid_mutation, Not assayed or wild type, Co-immunoprecipitation experiment) PMID:30348841
- bub1: bub1-SATATA (amino_acid_mutation, Not assayed or wild type, Co-immunoprecipitation experiment) PMID:27618268; bub1delta (deletion, Co-immunoprecipitation experiment) PMID:28366743; TetR-bub1-N700delta (fusion_or_chimera, Not assayed or wild type, microscopy) PMID:31257143; 2 more
- bub3: bub3-RA,KA (amino_acid_mutation, Not assayed or wild type, Co-immunoprecipitation experiment) PMID:27618268
- byr2 (MAP kinase kinase kinase Byr2): byr2-d7-S402A,S650A (amino_acid_deletion_and_mutation, Ectopic, Co-immunoprecipitation experiment) PMID:38913087; byr2-d7-S402A,S654A (amino_acid_deletion_and_mutation, Ectopic, Co-immunoprecipitation experiment) PMID:38913087; byr2-deltaN-terminus (partial_amino_acid_deletion, Ectopic, Co-immunoprecipitation experiment) PMID:38913087; 15 more
- cap1: cap1deltaP1 (partial_amino_acid_deletion, Not assayed or wild type, Western blot assay) PMID:26542710; cap1-CT (partial_amino_acid_deletion, Not assayed or wild type, Western blot assay) PMID:26542710; cap1-1-196 (partial_amino_acid_deletion, Not assayed or wild type, Western blot assay) PMID:26542710; 2 more
- ccq1: ccq1-F157A,K174E (amino_acid_mutation, Not assayed or wild type, Co-immunoprecipitation experiment) PMID:26365187; ccq1-L177R (amino_acid_mutation, Not assayed or wild type, Co-immunoprecipitation experiment) PMID:26365187; ccq1-L177R (amino_acid_mutation, Not assayed or wild type, gel electrophoresis) PMID:27253066; 6 more
- cdc1: cdc1-J9 (amino_acid_insertion, Not assayed or wild type, reporter gene assay) PMID:19686603; cdc1-E5 (amino_acid_insertion, Not assayed or wild type, reporter gene assay) PMID:19686603
- cdc10: cdc10-S196D (amino_acid_mutation, Not assayed or wild type, Co-immunoprecipitation experiment) PMID:9201720
- cdc13: cdc13-245 (amino_acid_mutation, Not assayed or wild type, Western blot assay) PMID:12023299
- cdc18: cdc18-T104A (amino_acid_mutation, Not assayed or wild type, Western blot assay) PMID:9436991; cdc18-51 (amino_acid_mutation, Not assayed or wild type, reporter gene assay) PMID:17531813; cdc18-C(1-141) (partial_amino_acid_deletion, Overexpression, Co-immunoprecipitation experiment) PMID:9739083
- cdc2: cdc2-M55 (unknown, Not assayed or wild type, Western blot assay) PMID:3322810; cdc2-M26 (amino_acid_mutation, Not assayed or wild type, Western blot assay) PMID:3322810; cdc2-33 (amino_acid_mutation, Not assayed or wild type, Co-immunoprecipitation experiment) PMID:9201720; 1 more
- cdc20: cdc20-ct1 (amino_acid_mutation, Not assayed or wild type, reporter gene assay) PMID:22718908; cdc20-AID (fusion_or_chimera, Knockdown, Western blot assay) PMID:22718908
- cdc23: cdc23-1-385 (partial_amino_acid_deletion, Not assayed or wild type, reporter gene assay) PMID:21945095; cdc23-1-461 (partial_amino_acid_deletion, Not assayed or wild type, reporter gene assay) PMID:21945095; cdc23-CD4 (partial_amino_acid_deletion, Not assayed or wild type, Western blot assay) PMID:12604790; 7 more
- cdc24: cdc24(1-334) (partial_amino_acid_deletion, Not assayed or wild type, Western blot assay) PMID:9891039; cdc24-ts (amino_acid_mutation, Not assayed or wild type, reporter gene assay) PMID:27729451; cdc24(1-167) (partial_amino_acid_deletion, Not assayed or wild type, Western blot assay) PMID:9891039
- cdc27: cdc27(293-372) (partial_amino_acid_deletion, Overexpression, gel electrophoresis) PMID:10698951; cdc27(333-372) (partial_amino_acid_deletion, Overexpression, gel electrophoresis) PMID:10698951; cdc27-DF6 (partial_amino_acid_deletion, Overexpression, gel electrophoresis) PMID:10698951; 27 more
- cdc4 (myosin II light chain cdc4): cdc4-8 (amino_acid_mutation, Not assayed or wild type, Western blot assay) PMID:10022828; cdc4-31 (amino_acid_mutation, Not assayed or wild type, reporter gene assay) PMID:11087749; cdc4-31 (amino_acid_mutation, Not assayed or wild type, Western blot assay) PMID:10022828; 3 more
- cdc42: cdc42-D118A,C189S (amino_acid_mutation, Not assayed or wild type, reporter gene assay) PMID:10504305; cdc42-G12V,C189S (amino_acid_mutation, Not assayed or wild type, reporter gene assay) PMID:10504305
- cdc48: cdc48-E725D (amino_acid_mutation, Not assayed or wild type, Co-immunoprecipitation experiment) PMID:28821619
- cdr1: cdr1delta1-257 (partial_amino_acid_deletion, Not assayed or wild type, Other) PMID:9135149; nim1(1-354) (partial_amino_acid_deletion, Not assayed or wild type, Other) PMID:9135149
- cdr2: cdr2-1-330(deltaC-KA1) (partial_amino_acid_deletion, Not assayed or wild type, reporter gene assay) PMID:29514920
- cds1: cds1-I84A (amino_acid_mutation, Knockdown, reporter gene assay) PMID:15173168; cds1delta (deletion, Western blot assay) PMID:9524127
- cdt2: cdt2delta (deletion, western blot used in manual assertion) PMID:16252005; cdt2-M (partial_amino_acid_deletion, Not assayed or wild type, western blot used in manual assertion) PMID:16252005; cdt2-C (partial_amino_acid_deletion, Not assayed or wild type, western blot used in manual assertion) PMID:16252005
- ceg1 (mRNA guanylyltransferase Ceg1): ceg1-235-350 (partial_amino_acid_deletion, Not assayed or wild type, reporter gene assay) PMID:11893740; ceg1-233-402 (partial_amino_acid_deletion, Not assayed or wild type, reporter gene assay) PMID:11893740; ceg1-1-350 (partial_amino_acid_deletion, Not assayed or wild type, reporter gene assay) PMID:11893740
- chk1: chk1delta (deletion, Western blot assay) PMID:9524127
- clr4: clr4-IDR-Mut3 (amino_acid_mutation, Not assayed or wild type, Co-immunoprecipitation experiment) PMID:40923761; clr4-IDR-Mut2 (amino_acid_mutation, Not assayed or wild type, Co-immunoprecipitation experiment) PMID:40923761; clr4-F449Y (amino_acid_mutation, Not assayed or wild type, Co-immunoprecipitation experiment) PMID:28682306; 2 more
- cnb1: cnb1delta (deletion, Western blot assay) PMID:30332655
- crb2: crb2-R616E (amino_acid_mutation, Not assayed or wild type, Western blot assay) PMID:18676809; crb2-K619E (amino_acid_mutation, Not assayed or wild type, Western blot assay) PMID:18676809; crb2(BRCT-778) (partial_amino_acid_deletion, Not assayed or wild type, Western blot assay) PMID:14739927; 4 more
- csn1 (COP9/signalosome complex subunit Csn1): csn1delta (deletion, western blot used in manual assertion) PMID:16252005
- csn2: csn2delta (deletion, western blot used in manual assertion) PMID:16252005
- csn4: csn4delta (deletion, western blot used in manual assertion) PMID:16252005
- csn5: csn5delta (deletion, western blot used in manual assertion) PMID:16252005
- ctp1: ctp1(1-120) (partial_amino_acid_deletion, Not assayed or wild type, Co-immunoprecipitation experiment) PMID:33836577
- cul4: cul4delta (deletion, western blot used in manual assertion) PMID:16252005
- cut1: cut1-N691 (partial_amino_acid_deletion, Not assayed or wild type, Other) PMID:9635190
- cut12: cut12-T75A (amino_acid_mutation, Not assayed or wild type, Co-immunoprecipitation experiment) PMID:23333317; cut12-T75D (amino_acid_mutation, Not assayed or wild type, Co-immunoprecipitation experiment) PMID:23333317; cut12.s11 (amino_acid_mutation, Not assayed or wild type, Co-immunoprecipitation experiment) PMID:12815070; 1 more
- cut2 (securin cut2): cut2delta127 (partial_amino_acid_deletion, Not assayed or wild type, Other) PMID:9635190; cut2delta80N (partial_amino_acid_deletion, Not assayed or wild type, Other) PMID:9635190
- dam1: dam1-S143A (amino_acid_mutation, Not assayed or wild type, Co-immunoprecipitation experiment) PMID:22375062
- dcp1 (mRNA-decapping complex regulatory subunit Dcp1): dcp1-P69S (amino_acid_mutation, Not assayed or wild type, Western blot assay) PMID:15671491; dcp1-L74S (amino_acid_mutation, Not assayed or wild type, Western blot assay) PMID:15671491
- dcp2: dcp2delta553-741 (partial_amino_acid_deletion, Not assayed or wild type, Co-immunoprecipitation experiment) PMID:23319050; dcp2delta244-741 (partial_amino_acid_deletion, Not assayed or wild type, Co-immunoprecipitation experiment) PMID:23319050
- dfp1: him1-Del11 (partial_amino_acid_deletion, Not assayed or wild type, Western blot assay) PMID:11402029; dfp1(276-335) (partial_amino_acid_deletion, Not assayed or wild type, Western blot assay) PMID:11402029; dfp1-motif-M (partial_amino_acid_deletion, Not assayed or wild type, Western blot assay) PMID:11402029; 9 more
- dhp1: dhp1-(1-885) (partial_amino_acid_deletion, Not assayed or wild type, Other) PMID:19194460
- din1: din1-K256A (amino_acid_mutation, Not assayed or wild type, Other) PMID:19194460
- dma1: dma1deltaRF (partial_amino_acid_deletion, Not assayed or wild type, reporter gene assay) PMID:12479804; dma1-C210A,H212A (amino_acid_mutation, Not assayed or wild type, Western blot assay) PMID:22809626; dma1-delta-RF (partial_amino_acid_deletion, Not assayed or wild type, Western blot assay) PMID:22809626; 1 more
- dna2: dna2-L1097S (amino_acid_mutation, Not assayed or wild type, Western blot assay) PMID:27729451; dna2-L1097S (amino_acid_mutation, Not assayed or wild type, reporter gene assay) PMID:27729451
- drc1: drc1-CD5A (amino_acid_mutation, Not assayed or wild type, reporter gene assay) PMID:11937031; drc1-T111A (amino_acid_mutation, Not assayed or wild type, reporter gene assay) PMID:21593208; drc1-T111E (amino_acid_mutation, Not assayed or wild type, reporter gene assay) PMID:21593208
- drp1: drp1-654 (amino_acid_mutation, Not assayed or wild type, Co-immunoprecipitation experiment) PMID:25269894
- dss1: dss1delta (deletion, Co-immunoprecipitation experiment) PMID:30355493
- eaf1 (RNA polymerase II transcription elongation factor Eaf1): eaf1(1-157) (partial_amino_acid_deletion, Not assayed or wild type, cell growth assay) PMID:29032152
- ecl1: ecl1-T7D (amino_acid_mutation, Overexpression, microscopy) PMID:39910760; ecl1-S22D (amino_acid_mutation, Overexpression, microscopy) PMID:39910760
- ell1: ell1-1-353 (partial_amino_acid_deletion, Not assayed or wild type, Other) PMID:29043956
- epe1: epe1-Y307A (amino_acid_mutation, Not assayed or wild type, Chromatin immunoprecipitation experiment) PMID:16762840; epe1(487-978) (partial_amino_acid_deletion, Not assayed or wild type, reporter gene assay) PMID:31206516
- epr1: epr1-C (partial_amino_acid_deletion, Not assayed or wild type, Co-immunoprecipitation experiment) PMID:32735772; epr1-C-AIM (amino_acid_deletion_and_mutation, Not assayed or wild type, Co-immunoprecipitation experiment) PMID:32735772
- erf1: erf1-S292A (amino_acid_mutation, Not assayed or wild type, Other) PMID:19417105; erf1-F300A (amino_acid_mutation, Not assayed or wild type, Other) PMID:19417105; erf1-deltaN5 (partial_amino_acid_deletion, Not assayed or wild type, Co-immunoprecipitation experiment) PMID:9701287
- erh1: erh1-I11R,L13R (amino_acid_mutation, Not assayed or wild type, Co-immunoprecipitation experiment) PMID:31974447; erh1delta (deletion, Other) PMID:29424342
- est1: ccq1-13xMyc-est1 (fusion_or_chimera, Not assayed or wild type, Western blot assay) PMID:29216371
- exo70: exo70delta (deletion, Co-immunoprecipitation experiment) PMID:25724972
- fic1 (contractile ring-membrane anchor Fic1): fic1-2D (amino_acid_mutation, Not assayed or wild type, microscopy) PMID:32878942; fic1-2A (amino_acid_mutation, Not assayed or wild type, microscopy) PMID:32878942
- for3: for3-137-515 (partial_amino_acid_deletion, Not assayed or wild type, reporter gene assay) PMID:15809031; for3-N (partial_amino_acid_deletion, Not assayed or wild type, reporter gene assay) PMID:15809031; for3-N (partial_amino_acid_deletion, Not assayed or wild type, Western blot assay) PMID:15809031; 2 more
- fsv1: stx8-142-151A (amino_acid_mutation, Not assayed or wild type, Co-immunoprecipitation experiment) PMID:33788833
- gad8 (serine/threonine protein kinase (AGC family) Gad8): gad8-K259R (amino_acid_mutation, Not assayed or wild type, Co-immunoprecipitation experiment) PMID:26912660
- gcn5: gcn5delta (deletion, Chromatin immunoprecipitation experiment) PMID:30573453
- gpt1 (UDP-glucose--glycoprotein glucosyltransferase Gpt1): gpt1delta (deletion, Co-immunoprecipitation experiment) PMID:9860839
- hfl1: hfl1-1-410 (partial_amino_acid_deletion, Not assayed or wild type, Western blot assay) PMID:30451685; hfl1-270-426 (partial_amino_acid_deletion, Not assayed or wild type, Western blot assay) PMID:30451685; hfl1-E393A (amino_acid_mutation, Not assayed or wild type, Other) PMID:30451685
- hhp1: hhp1-1-296 (partial_amino_acid_deletion, Not assayed or wild type, reporter gene assay) PMID:29742018
- hhp2 (serine/threonine protein kinase (CK1 family) Hhp2): hhp2-1-295 (partial_amino_acid_deletion, Not assayed or wild type, reporter gene assay) PMID:29742018
- hht3: hht3-K9M,S10D (amino_acid_mutation, Not assayed or wild type, Western blot assay) PMID:27648579
- hob1: hob1-1-281 (partial_amino_acid_deletion, Not assayed or wild type, reporter gene assay) PMID:15615784; hob1-1-281 (partial_amino_acid_deletion, Not assayed or wild type, Western blot assay) PMID:15615784; hob1-1-414 (partial_amino_acid_deletion, Not assayed or wild type, reporter gene assay) PMID:15615784
- hsk1: hsk1-K130S (amino_acid_mutation, Not assayed or wild type, Western blot assay) PMID:11402029; hsk1-K129R-K130S (amino_acid_mutation, Not assayed or wild type, Western blot assay) PMID:11402029; hsk1-89 (amino_acid_mutation, Not assayed or wild type, Western blot assay) PMID:19422421; 1 more
- hus5: hus5.62 (amino_acid_mutation, Not assayed or wild type, Western blot assay) PMID:12597774
- iec5: iec5delta (deletion, Western blot assay) PMID:33378674
- iss1 (fip1-like pre-mRNA polyadenylation factor): iss1-deltaC38 (partial_amino_acid_deletion, Not assayed or wild type, Co-immunoprecipitation experiment) PMID:32101745
- klp5: klp5-Q582P (amino_acid_mutation, Not assayed or wild type, Co-immunoprecipitation experiment) PMID:31427431
- klp9: klp9-delta38C (partial_amino_acid_deletion, Not assayed or wild type, microscopy) PMID:28178520; klp9delta (deletion, Western blot assay) PMID:28178520
- lem2: lem2-NdeltaLEM (partial_amino_acid_deletion, Not assayed or wild type, Co-immunoprecipitation experiment) PMID:29292846; lem2-Ndelta200 (partial_amino_acid_deletion, Not assayed or wild type, Co-immunoprecipitation experiment) PMID:29292846; lem2-Ndelta100 (partial_amino_acid_deletion, Not assayed or wild type, Co-immunoprecipitation experiment) PMID:29292846; 1 more
- lid2: lid2-H542A (amino_acid_mutation, Not assayed or wild type, cell growth assay) PMID:18957202
- lkh1: lkh1-deltaLA (partial_amino_acid_deletion, Not assayed or wild type, Co-immunoprecipitation experiment) PMID:20200159
- lsb1: csh3deltaSH3 (partial_amino_acid_deletion, Not assayed or wild type, Western blot assay) PMID:26542710
- lsd1: lsd1-deltaHMG (partial_amino_acid_deletion, Not assayed or wild type, Co-immunoprecipitation experiment) PMID:38181050
- lsd2: lsd2-deltaC (partial_amino_acid_deletion, Not assayed or wild type, Co-immunoprecipitation experiment) PMID:38181050
- mad1: mad1-RLK/ALA (amino_acid_mutation, Not assayed or wild type, microscopy) PMID:24477934; mad1-EDD/QNN (amino_acid_mutation, Not assayed or wild type, microscopy) PMID:24477934; mad1-RLK/AAA (amino_acid_mutation, Not assayed or wild type, microscopy) PMID:24477934
- mad2: mad2-S187N (amino_acid_mutation, Not assayed or wild type, Co-immunoprecipitation experiment) PMID:22281223
- mad3: mad3delta (deletion, Co-immunoprecipitation experiment) PMID:28366743
- mal3: mal3(1-218) (partial_amino_acid_deletion, Not assayed or wild type, reporter gene assay) PMID:30973898; mal3(135-308) (partial_amino_acid_deletion, Not assayed or wild type, reporter gene assay) PMID:30973898; mal3(1-197) (partial_amino_acid_deletion, Not assayed or wild type, reporter gene assay) PMID:30973898
- mcl1: mcl1deltaN (partial_amino_acid_deletion, Not assayed or wild type, reporter gene assay) PMID:15915339
- mcm2: mcm2-1-280 (partial_amino_acid_deletion, Not assayed or wild type, reporter gene assay) PMID:21593208; cdc19-M10 (amino_acid_mutation, Knockdown, Co-immunoprecipitation experiment) PMID:9658174; cdc19-D1 (partial_amino_acid_deletion, Knockdown, Co-immunoprecipitation experiment) PMID:9658174; 3 more
- mid1: mid1-(1-100)-(401-800) (partial_amino_acid_deletion, Not assayed or wild type, Western blot assay) PMID:22427686; mid1-(1-422) (partial_amino_acid_deletion, Not assayed or wild type, Co-immunoprecipitation experiment) PMID:21376600; mid1-delta300-350 (partial_amino_acid_deletion, Not assayed or wild type, Co-immunoprecipitation experiment) PMID:19427212; 1 more
- mip1: mip1-R358A (amino_acid_mutation, Not assayed or wild type, Other) PMID:34499159
- mis16: mis16-C3 (partial_amino_acid_deletion, Not assayed or wild type, Co-immunoprecipitation experiment) PMID:31371524; mis16-C1 (partial_amino_acid_deletion, Not assayed or wild type, Co-immunoprecipitation experiment) PMID:31371524; mis16delta1-33 (partial_amino_acid_deletion, Not assayed or wild type, Co-immunoprecipitation experiment) PMID:29804820
- mit1: mit1-K587A (amino_acid_mutation, Not assayed or wild type, Co-immunoprecipitation experiment) PMID:24662054; mit1deltaPHD (unknown, Not assayed or wild type, Co-immunoprecipitation experiment) PMID:24662054; mit1-deltaCD (unknown, Not assayed or wild type, Co-immunoprecipitation experiment) PMID:24662054
- mks1: mks1(201-580) (partial_amino_acid_deletion, Not assayed or wild type, Co-immunoprecipitation experiment) PMID:38269097; mks1-WE534,535AA (amino_acid_mutation, Not assayed or wild type, Co-immunoprecipitation experiment) PMID:38269097; mks1(1-280) (partial_amino_acid_deletion, Not assayed or wild type, Co-immunoprecipitation experiment) PMID:38269097; 12 more
- mmi1: mmi1-deltaYTH (unknown, Not assayed or wild type, Other) PMID:29424342
- mph1: mph1-kd (amino_acid_mutation, Not assayed or wild type, Co-immunoprecipitation experiment) PMID:22281223
- mrc1: mrc1delta (deletion, Western blot assay) PMID:19422421; mrc1-1-375,880-1019 (partial_amino_acid_deletion, Not assayed or wild type, Western blot assay) PMID:19422421; mrc1-S637A (amino_acid_mutation, Not assayed or wild type, reporter gene assay) PMID:14585996; 5 more
- mre11: mre11-L154D (amino_acid_mutation, Not assayed or wild type, reporter gene assay) PMID:18854158; mre11-CL454RR (amino_acid_mutation, Not assayed or wild type, reporter gene assay) PMID:21441914; mre11-L77K (amino_acid_mutation, Not assayed or wild type, reporter gene assay) PMID:18854158; 8 more
- mrh5: mrh5delta (deletion, Co-immunoprecipitation experiment) PMID:38499152
- mto1: mto1(1-1051) (partial_amino_acid_deletion, Not assayed or wild type, Co-immunoprecipitation experiment) PMID:19001497; mto1(1-800) (partial_amino_acid_deletion, Not assayed or wild type, Co-immunoprecipitation experiment) PMID:19001497; mto1delta (deletion, microscopy) PMID:21444751
- mts4: mts4-Cdelta1 (partial_amino_acid_deletion, Not assayed or wild type, Western blot assay) PMID:12615927; mts4-Ndelta1 (partial_amino_acid_deletion, Not assayed or wild type, Western blot assay) PMID:12615927; mts4-PC-1 (partial_amino_acid_deletion, Not assayed or wild type, Western blot assay) PMID:12615927; 1 more
- mug135: CCtet-linker-tdk1C (fusion_or_chimera, Not assayed or wild type, Other) PMID:39485800; CCtri-tdk1 (fusion_or_chimera, Not assayed or wild type, Other) PMID:39485800; CCtri-linker-tdk1C (fusion_or_chimera, Not assayed or wild type, Other) PMID:39485800
- myh1: myh1-C245 (partial_amino_acid_deletion, Not assayed or wild type, Western blot assay) PMID:15533944; myh1-N433 (partial_amino_acid_deletion, Not assayed or wild type, Western blot assay) PMID:15533944
- myo2 (myosin II heavy chain myo2): myo2-E1 (amino_acid_mutation, Not assayed or wild type, Co-immunoprecipitation experiment) PMID:15504913; myo2-E1 (amino_acid_mutation, Not assayed or wild type, Western blot assay) PMID:10022828; myo2-R770A (amino_acid_mutation, Not assayed or wild type, Western blot assay) PMID:11056543; 5 more

Identifier: FYPO:0000703
Synonyms: normal protein binding
Parent terms: is a protein-protein interaction phenotype; is a normal molecular function
Child terms with annotated genes: normal protein-protein interaction during cellular response to hydrogen peroxide (2); normal histone H3K9me binding (1); normal protein complex binding (6); normal actin filament binding (2); normal actin monomer binding (1); normal mono ubiquitin binding (1); normal histone binding (3)
